Set: Cdc20:Phospho-APC/C mediated degradation of Cyclin A
Species: Homo sapiens
Database: Harmonizome dataset Reactome Pathways
Link: http://www.reactome.org/PathwayBrowser/#/R-HSA-174184
Set type: pathway
Association: protein-pathway associations from curated pathways
Measurement: association by literature curation

Genes (69):
ANAPC1 ANAPC10 ANAPC11 ANAPC2 ANAPC4 ANAPC5 ANAPC7 BUB1B BUB3 CCNA1 CCNA2 CDC16 CDC20 CDC23 CDC26 CDC27 CDK1 MAD2L1 PSMA1 PSMA2 PSMA3 PSMA4 PSMA5 PSMA6 PSMA7
PSMA8 PSMB1 PSMB10 PSMB11 PSMB2 PSMB3 PSMB4 PSMB5 PSMB6 PSMB7 PSMB8 PSMB9 PSMC1 PSMC2 PSMC3 PSMC4 PSMC5 PSMC6 PSMD1 PSMD10 PSMD11 PSMD12 PSMD13 PSMD14 PSMD2
PSMD3 PSMD4 PSMD5 PSMD6 PSMD7 PSMD8 PSMD9 PSME1 PSME2 PSME3 PSME4 PSMF1 RPS27A UBA52 UBB UBC UBE2C UBE2D1 UBE2E1
